GO term: 2-acylglycerol O-acyltransferase activity
Species: Xenopus laevis
Database: Gene Ontology annotations
Description: Catalysis of the reaction: acyl-CoA + 2-acylglycerol = CoA + diacylglycerol.
Identifier: GO:0003846
Parent terms: is a acylglycerol O-acyltransferase activity
Aspect: molecular function
Evidence codes: IEA electronic annotation; ISS sequence or structural similarity

Genes annotated directly (3):
- mogat1.L (monoacylglycerol O-acyltransferase 1 L homeolog): enables, IEA
- mogat2.2.L (monoacylglycerol O-acyltransferase 2, gene 2 L homeolog): enables, IEA; ISS
- mogat2.L (monoacylglycerol O-acyltransferase 2, gene 1 L homeolog): enables, IEA; ISS
